# Beta Thalassemia Intermedia

Organism: Homo sapiens
Source: Harmonizome dataset DisGeNET Gene-Disease Associations
Set type: disease
Association: gene-disease associations curated from genetic association studies
Measurement: genetic association by data aggregation from genome-wide association and other genetic association studies

Genes (34):
- AHSP (alpha hemoglobin stabilizing protein)
- BRD4 (bromodomain containing 4)
- CAP1 (cyclase associated actin cytoskeleton regulatory protein 1)
- CD59 (CD59 molecule (CD59 blood group))
- COX8A (cytochrome c oxidase subunit 8A)
- EIF2AK1 (eukaryotic translation initiation factor 2 alpha kinase 1)
- F5 (coagulation factor V)
- FLT1 (fms related receptor tyrosine kinase 1)
- GAPDH (glyceraldehyde-3-phosphate dehydrogenase)
- GATA1 (GATA binding protein 1)
- HACD1 (3-hydroxyacyl-CoA dehydratase 1)
- HAMP (hepcidin antimicrobial peptide)
- HBA1 (hemoglobin subunit alpha 1)
- HBA2 (hemoglobin subunit alpha 2)
- HBB (hemoglobin subunit beta)
- HBD (hemoglobin subunit delta)
- HBG1 (hemoglobin subunit gamma 1)
- HBG2 (hemoglobin subunit gamma 2)
- HBS1L (HBS1 like translational GTPase)
- KEAP1 (kelch like ECH associated protein 1)
- KLF10 (KLF transcription factor 10)
- LNPEP (leucyl and cystinyl aminopeptidase)
- MPP1 (MAGUK p55 scaffold protein 1)
- MYB (MYB proto-oncogene, transcription factor)
- PRDX1 (peroxiredoxin 1)
- PRRX1 (paired related homeobox 1)
- SERPINB6 (serpin family B member 6)
- SLC12A6 (solute carrier family 12 member 6)
- SLC4A1 (solute carrier family 4 member 1 (Diego blood group))
- SORBS1 (sorbin and SH3 domain containing 1)
- TFR2 (transferrin receptor 2)
- TFRC (transferrin receptor)
- TMPRSS6 (transmembrane serine protease 6)
- UGT1A1 (UDP glucuronosyltransferase family 1 member A1)

Link: https://www.disgenet.org/browser/0/1/0/C0472767
